# phytoalexin metabolic process (GO:0052314)

Organism: Rattus norvegicus
Source: miEAA, GO Annotations indirect mature

microRNAs (1):
- rno-let-7d-5p
